Organism: Homo sapiens
Source: Enrichr library DisGeNET
Set type: genes associated with a disease
Resource: https://www.disgenet.org

Genes (41):
- IFNG (interferon gamma)
- AQP4 (aquaporin 4)
- PLA2G1B (phospholipase A2 group IB)
- GSTM1 (glutathione S-transferase mu 1)
- TNF (tumor necrosis factor)
- MOG (myelin oligodendrocyte glycoprotein)
- HCRT (hypocretin neuropeptide precursor)
- HLA-DQA1 (major histocompatibility complex, class II, DQ alpha 1)
- ITGB3 (integrin subunit beta 3)
- RASL12 (RAS like family 12)
- MT-ND4 (mitochondrially encoded NADH dehydrogenase 4)
- IL10 (interleukin 10)
- GFAP (glial fibrillary acidic protein)
- PLA2G2A (phospholipase A2 group IIA)
- HLA-DRB1 (major histocompatibility complex, class II, DR beta 1)
- HLA-A (major histocompatibility complex, class I, A)
- CSF2 (colony stimulating factor 2)
- GSTT1 (glutathione S-transferase theta 1)
- CLDN11 (claudin 11)
- LOC105369230
- CISH (cytokine inducible SH2 containing protein)
- HLA-DQB1 (major histocompatibility complex, class II, DQ beta 1)
- DPYSL5 (dihydropyrimidinase like 5)
- CCR5 (C-C motif chemokine receptor 5)
- LAMC2 (laminin subunit gamma 2)
- CNR1 (cannabinoid receptor 1)
- CD19 (CD19 molecule)
- PLA2G6 (phospholipase A2 group VI)
- RBM45 (RNA binding motif protein 45)
- CAPN1 (calpain 1)
- CD14 (CD14 molecule)
- APOE (apolipoprotein E)
- MMP9 (matrix metallopeptidase 9)
- HLA-DRB5 (major histocompatibility complex, class II, DR beta 5)
- POU2F3 (POU class 2 homeobox 3)
- CAT (catalase)
- SDC1 (syndecan 1)
- MMP2 (matrix metallopeptidase 2)
- IL4 (interleukin 4)
- IL6 (interleukin 6)
- MBP (myelin basic protein)

Gene set: Optic Neuritis
